abnormal actin cable morphology during mitosis
Schizosaccharomyces pombe, PomBase single-locus phenotype annotations

A physical cellular phenotype observed in the vegetative growth phase of the life cycle in which the size, shape, or structure of actin cables is abnormal during mitosis. Actin cables are parallel actin filament bundles nucleated by formin, and are the most common form of actin filament bundles found in yeasts.

Identifier: FYPO:0002032
Synonyms: abnormal actin cable morphology during mitosis during vegetative growth; abnormal actin cable morphology during mitotic nuclear division; abnormal formin-nucleated actin cable morphology during mitosis; disorganized actin cables during mitosis
Parent terms: is a abnormal actin cable morphology

Genes whose perturbation gives this phenotype (2):
- erg25 (C-4 methylsterol oxidase): erg25+ (wild_type, Overexpression, microscopy) PMID:31217286
- myo51 (myosin type V): myo51delta (deletion, microscopy) PMID:24798735
